Gene list: akr1c4
Organism: Homo sapiens
Source: Harmonizome dataset GeneRIF Biological Term Annotations
Set type: biological term
Association: gene-biological term associations from literature-supported statements describing functions of genes
Measurement: association by literature curation
aldo-keto reductase family 1, member C4. This gene encodes a member of the aldo/keto reductase superfamily, which consists of more than 40 known enzymes and proteins. These enzymes catalyze the conversion of aldehydes and ketones to their corresponding alcohols by utilizing NADH and/or NADPH as cofactors. The enzymes display overlapping but distinct substrate specificity. This enzyme catalyzes the bioreduction of chlordecone, a toxic organochlorine pesticide, to chlordecone alcohol in liver. This gene shares high sequence identity with three other gene members and is clustered with those three genes at chromosome 10p15-p14. [provided by RefSeq, Jul 2008] (NCBI Entrez Gene Database, 1109)

Genes (4):
AKR1C1, AKR1C4, AKR1D1, NR1H3
